negative regulation of exit from mitosis
Dictyostelium discoideum, Gene Ontology annotations

Any process involved in the inhibition of progression from anaphase/telophase (high mitotic CDK activity) to G1 (low mitotic CDK activity).

Identifier: GO:0001100
Synonyms: down regulation of exit from mitosis; down-regulation of exit from mitosis; downregulation of exit from mitosis
Parent terms: is a regulation of exit from mitosis; is a negative regulation of mitotic cell cycle phase transition
Regulates: negatively regulates exit from mitosis
Aspect: biological process
Evidence codes: IEA electronic annotation

Genes annotated directly (1):
- DDB_G0285401 (hypothetical protein): involved in, IEA
